prostaglandin A1
Homo sapiens, Harmonizome dataset CTD Gene-Chemical Interactions

A prostaglandins A that has formula C20H32O4. (Chemical Entities of Biological Interest Ontology, CHEBI_15545)

Link: http://ctdbase.org/detail.go?type=chem&acc=C100573
Set type: chemical
Association: gene-chemical associations by manual literature curation
Measurement: association by literature curation

Genes (28):
- LDHA (lactate dehydrogenase A)
- AARS1 (alanyl-tRNA synthetase 1)
- HSP90AB1 (heat shock protein 90 alpha family class B member 1)
- EEF2 (eukaryotic translation elongation factor 2)
- ACTN3 (actinin alpha 3)
- HSPH1 (heat shock protein family H (Hsp110) member 1)
- UBA1 (ubiquitin like modifier activating enzyme 1)
- CRYAB (crystallin alpha B)
- NPEPPS (aminopeptidase puromycin sensitive)
- HMGCS1 (3-hydroxy-3-methylglutaryl-CoA synthase 1)
- ENO1 (enolase 1)
- HSP90AA1 (heat shock protein 90 alpha family class A member 1)
- EEF1A1 (eukaryotic translation elongation factor 1 alpha 1)
- HMOX1 (heme oxygenase 1)
- PHGDH (phosphoglycerate dehydrogenase)
- IDH2 (isocitrate dehydrogenase (NADP(+)) 2)
- PSAT1 (phosphoserine aminotransferase 1)
- VCP (valosin containing protein)
- ACTN4 (actinin alpha 4)
- PGM1 (phosphoglucomutase 1)
- GAPDH (glyceraldehyde-3-phosphate dehydrogenase)
- HSPA4 (heat shock protein family A (Hsp70) member 4)
- HSPA8 (heat shock protein family A (Hsp70) member 8)
- PGK1 (phosphoglycerate kinase 1)
- IPO7 (importin 7)
- RACK1 (receptor for activated C kinase 1)
- HSP90B1 (heat shock protein 90 beta family member 1)
- ACTN1 (actinin alpha 1)
